GO term: stress response to copper ion
Species: Arabidopsis thaliana
Database: Gene Ontology annotations
Description: Any process that results in a change in state or activity of a cell or an organism (in terms of movement, secretion, enzyme production, gene expression, etc.) as a result of a disturbance in organismal or cellular homeostasis caused by a copper ion stimulus.
Identifier: GO:1990169
Synonyms: response to copper ion stress
Parent terms: is a response to copper ion; is a stress response to metal ion
Child terms with annotated genes: detoxification of copper ion (4)
Aspect: biological process
Evidence codes: IEP expression pattern

Genes annotated directly (1):
- SAG12 (senescence-associated gene 12): involved in, IEP PMID:10380810

Further genes annotated to more specific terms (4):
CAD1, CDT1, HMA5, PCS2
